# caveola (GO:0005901)

Organism: Homo sapiens
Source: miEAA, GO Annotations indirect mature

microRNAs (978):
hsa-let-7a-2-3p, hsa-let-7a-5p, hsa-let-7b-5p, hsa-let-7d-5p, hsa-let-7f-2-3p, hsa-let-7g-3p, hsa-miR-1-3p, hsa-miR-100-3p, hsa-miR-100-5p, hsa-miR-101-3p, hsa-miR-103a-2-5p, hsa-miR-103a-3p, hsa-miR-105-5p, hsa-miR-106a-3p, hsa-miR-106a-5p, hsa-miR-106b-5p, hsa-miR-107, hsa-miR-10a-5p, hsa-miR-10b-5p, hsa-miR-1185-1-3p, hsa-miR-1185-2-3p, hsa-miR-1193, hsa-miR-1197, hsa-miR-1200, hsa-miR-1205,
hsa-miR-122-5p, hsa-miR-1224-3p, hsa-miR-1225-3p, hsa-miR-1225-5p, hsa-miR-1226-3p, hsa-miR-1228-3p, hsa-miR-1229-3p, hsa-miR-1233-3p, hsa-miR-1234-3p, hsa-miR-1237-3p, hsa-miR-1237-5p, hsa-miR-1238-3p, hsa-miR-124-3p, hsa-miR-1244, hsa-miR-1247-3p, hsa-miR-1249-3p, hsa-miR-1249-5p, hsa-miR-1250-3p, hsa-miR-1252-3p, hsa-miR-1253, hsa-miR-1255a, hsa-miR-1255b-5p, hsa-miR-1256, hsa-miR-1257, hsa-miR-125a-3p,
hsa-miR-125a-5p, hsa-miR-125b-1-3p, hsa-miR-125b-2-3p, hsa-miR-125b-5p, hsa-miR-126-3p, hsa-miR-1261, hsa-miR-1262, hsa-miR-1264, hsa-miR-1266-3p, hsa-miR-1268a, hsa-miR-1268b, hsa-miR-1273h-5p, hsa-miR-1276, hsa-miR-1277-5p, hsa-miR-128-3p, hsa-miR-1281, hsa-miR-1286, hsa-miR-129-5p, hsa-miR-1290, hsa-miR-1292-3p, hsa-miR-1295a, hsa-miR-1297, hsa-miR-1302, hsa-miR-1303, hsa-miR-1304-3p,
hsa-miR-1307-3p, hsa-miR-130a-3p, hsa-miR-130b-3p, hsa-miR-130b-5p, hsa-miR-132-3p, hsa-miR-1321, hsa-miR-1343-3p, hsa-miR-1343-5p, hsa-miR-135a-5p, hsa-miR-135b-5p, hsa-miR-136-3p, hsa-miR-138-2-3p, hsa-miR-139-3p, hsa-miR-142-5p, hsa-miR-143-3p, hsa-miR-143-5p, hsa-miR-144-3p, hsa-miR-145-5p, hsa-miR-1468-3p, hsa-miR-1470, hsa-miR-147a, hsa-miR-148a-3p, hsa-miR-148b-3p, hsa-miR-149-3p, hsa-miR-150-5p,
hsa-miR-152-3p, hsa-miR-153-3p, hsa-miR-153-5p, hsa-miR-154-3p, hsa-miR-155-5p, hsa-miR-15a-5p, hsa-miR-15b-5p, hsa-miR-16-5p, hsa-miR-17-3p, hsa-miR-17-5p, hsa-miR-181a-2-3p, hsa-miR-181a-5p, hsa-miR-181b-2-3p, hsa-miR-181b-3p, hsa-miR-181b-5p, hsa-miR-181c-5p, hsa-miR-181d-5p, hsa-miR-182-5p, hsa-miR-1827, hsa-miR-183-5p, hsa-miR-185-3p, hsa-miR-185-5p, hsa-miR-186-3p, hsa-miR-186-5p, hsa-miR-18a-3p,
hsa-miR-18a-5p, hsa-miR-18b-3p, hsa-miR-1909-3p, hsa-miR-190a-3p, hsa-miR-1910-3p, hsa-miR-1911-3p, hsa-miR-1914-3p, hsa-miR-1915-3p, hsa-miR-192-5p, hsa-miR-193b-3p, hsa-miR-193b-5p, hsa-miR-194-5p, hsa-miR-195-5p, hsa-miR-196a-5p, hsa-miR-196b-5p, hsa-miR-197-3p, hsa-miR-1976, hsa-miR-199a-3p, hsa-miR-199a-5p, hsa-miR-19a-3p, hsa-miR-19b-3p, hsa-miR-200a-3p, hsa-miR-200b-3p, hsa-miR-200c-3p, hsa-miR-202-3p,
hsa-miR-202-5p, hsa-miR-203a-3p, hsa-miR-203b-3p, hsa-miR-204-3p, hsa-miR-204-5p, hsa-miR-205-5p, hsa-miR-208a-5p, hsa-miR-208b-5p, hsa-miR-20a-3p, hsa-miR-20a-5p, hsa-miR-20b-5p, hsa-miR-21-5p, hsa-miR-210-3p, hsa-miR-211-5p, hsa-miR-2110, hsa-miR-2114-5p, hsa-miR-2115-3p, hsa-miR-212-3p, hsa-miR-214-3p, hsa-miR-214-5p, hsa-miR-215-5p, hsa-miR-216a-5p, hsa-miR-216b-3p, hsa-miR-216b-5p, hsa-miR-218-5p,
hsa-miR-219a-5p, hsa-miR-22-3p, hsa-miR-221-3p, hsa-miR-222-3p, hsa-miR-223-3p, hsa-miR-223-5p, hsa-miR-2276-5p, hsa-miR-2278, hsa-miR-2392, hsa-miR-23a-5p, hsa-miR-23b-3p, hsa-miR-23b-5p, hsa-miR-24-3p, hsa-miR-25-3p, hsa-miR-25-5p, hsa-miR-2682-5p, hsa-miR-26a-5p, hsa-miR-26b-5p, hsa-miR-27a-3p, hsa-miR-27b-3p, hsa-miR-28-5p, hsa-miR-297, hsa-miR-298, hsa-miR-29a-5p, hsa-miR-29b-2-5p,
hsa-miR-29b-3p, hsa-miR-29c-3p, hsa-miR-301a-3p, hsa-miR-301b-3p, hsa-miR-302a-3p, hsa-miR-302b-3p, hsa-miR-302b-5p, hsa-miR-302c-3p, hsa-miR-302d-3p, hsa-miR-302d-5p, hsa-miR-302e, hsa-miR-302f, hsa-miR-3065-5p, hsa-miR-3074-5p, hsa-miR-30a-5p, hsa-miR-30b-3p, hsa-miR-30b-5p, hsa-miR-30c-1-3p, hsa-miR-30c-2-3p, hsa-miR-30c-5p, hsa-miR-31-3p, hsa-miR-31-5p, hsa-miR-3116, hsa-miR-3119, hsa-miR-3120-3p,
hsa-miR-3121-5p, hsa-miR-3122, hsa-miR-3124-3p, hsa-miR-3127-3p, hsa-miR-3135b, hsa-miR-3139, hsa-miR-3140-3p, hsa-miR-3140-5p, hsa-miR-3148, hsa-miR-3149, hsa-miR-3150a-3p, hsa-miR-3150b-3p, hsa-miR-3151-3p, hsa-miR-3153, hsa-miR-3154, hsa-miR-3157-3p, hsa-miR-3157-5p, hsa-miR-3160-3p, hsa-miR-3163, hsa-miR-3165, hsa-miR-3167, hsa-miR-3170, hsa-miR-3173-3p, hsa-miR-3178, hsa-miR-3179,
hsa-miR-3180, hsa-miR-3180-3p, hsa-miR-3183, hsa-miR-3184-5p, hsa-miR-3187-3p, hsa-miR-3190-3p, hsa-miR-3190-5p, hsa-miR-3192-3p, hsa-miR-3192-5p, hsa-miR-3196, hsa-miR-3199, hsa-miR-32-5p, hsa-miR-3200-5p, hsa-miR-3201, hsa-miR-3202, hsa-miR-320a-3p, hsa-miR-320b, hsa-miR-324-5p, hsa-miR-326, hsa-miR-328-5p, hsa-miR-329-3p, hsa-miR-330-5p, hsa-miR-331-3p, hsa-miR-335-3p, hsa-miR-335-5p,
hsa-miR-338-3p, hsa-miR-338-5p, hsa-miR-339-5p, hsa-miR-33a-3p, hsa-miR-33a-5p, hsa-miR-33b-3p, hsa-miR-33b-5p, hsa-miR-340-3p, hsa-miR-340-5p, hsa-miR-342-3p, hsa-miR-34a-3p, hsa-miR-34a-5p, hsa-miR-34b-5p, hsa-miR-34c-3p, hsa-miR-34c-5p, hsa-miR-3605-5p, hsa-miR-3609, hsa-miR-361-5p, hsa-miR-3610, hsa-miR-3613-3p, hsa-miR-3614-3p, hsa-miR-3615, hsa-miR-3616-5p, hsa-miR-3617-5p, hsa-miR-3619-5p,
hsa-miR-362-3p, hsa-miR-3622a-3p, hsa-miR-3622b-3p, hsa-miR-363-3p, hsa-miR-3646, hsa-miR-3649, hsa-miR-3652, hsa-miR-3659, hsa-miR-365a-5p, hsa-miR-365b-5p, hsa-miR-3663-5p, hsa-miR-3665, hsa-miR-3666, hsa-miR-367-3p, hsa-miR-367-5p, hsa-miR-3675-3p, hsa-miR-3681-5p, hsa-miR-3686, hsa-miR-3688-3p, hsa-miR-3689a-3p, hsa-miR-3689b-3p, hsa-miR-3689c, hsa-miR-3689d, hsa-miR-3691-5p, hsa-miR-3692-3p,
hsa-miR-370-3p, hsa-miR-371b-3p, hsa-miR-372-3p, hsa-miR-373-3p, hsa-miR-374a-5p, hsa-miR-374b-3p, hsa-miR-374b-5p, hsa-miR-375-3p, hsa-miR-377-3p, hsa-miR-377-5p, hsa-miR-378a-3p, hsa-miR-378a-5p, hsa-miR-383-3p, hsa-miR-384, hsa-miR-3913-5p, hsa-miR-3918, hsa-miR-3919, hsa-miR-3920, hsa-miR-3924, hsa-miR-3927-3p, hsa-miR-3927-5p, hsa-miR-3928-5p, hsa-miR-3929, hsa-miR-3934-5p, hsa-miR-3936,
hsa-miR-3940-5p, hsa-miR-3941, hsa-miR-3960, hsa-miR-3973, hsa-miR-3976, hsa-miR-3978, hsa-miR-409-3p, hsa-miR-410-3p, hsa-miR-411-5p, hsa-miR-412-3p, hsa-miR-423-3p, hsa-miR-423-5p, hsa-miR-424-5p, hsa-miR-4252, hsa-miR-4253, hsa-miR-4257, hsa-miR-4261, hsa-miR-4269, hsa-miR-4271, hsa-miR-4274, hsa-miR-4277, hsa-miR-4279, hsa-miR-4283, hsa-miR-4284, hsa-miR-4286,
hsa-miR-4287, hsa-miR-429, hsa-miR-4290, hsa-miR-4293, hsa-miR-4295, hsa-miR-4297, hsa-miR-4298, hsa-miR-4301, hsa-miR-4303, hsa-miR-4307, hsa-miR-431-5p, hsa-miR-4310, hsa-miR-4311, hsa-miR-4314, hsa-miR-4316, hsa-miR-432-5p, hsa-miR-4320, hsa-miR-4324, hsa-miR-4325, hsa-miR-4420, hsa-miR-4421, hsa-miR-4428, hsa-miR-4430, hsa-miR-4433a-3p, hsa-miR-4433a-5p,
hsa-miR-4433b-3p, hsa-miR-4434, hsa-miR-4435, hsa-miR-4436b-3p, hsa-miR-4436b-5p, hsa-miR-4438, hsa-miR-4443, hsa-miR-4445-5p, hsa-miR-4450, hsa-miR-4457, hsa-miR-4463, hsa-miR-4464, hsa-miR-4465, hsa-miR-4466, hsa-miR-4467, hsa-miR-4468, hsa-miR-4469, hsa-miR-4478, hsa-miR-448, hsa-miR-4480, hsa-miR-4481, hsa-miR-4485-5p, hsa-miR-4486, hsa-miR-4488, hsa-miR-4489,
hsa-miR-4491, hsa-miR-4492, hsa-miR-4495, hsa-miR-4496, hsa-miR-4498, hsa-miR-449a, hsa-miR-449b-3p, hsa-miR-449b-5p, hsa-miR-449c-5p, hsa-miR-4505, hsa-miR-4507, hsa-miR-4508, hsa-miR-450a-1-3p, hsa-miR-450a-2-3p, hsa-miR-450b-3p, hsa-miR-450b-5p, hsa-miR-4510, hsa-miR-4514, hsa-miR-4516, hsa-miR-4517, hsa-miR-4519, hsa-miR-451a, hsa-miR-452-3p, hsa-miR-452-5p, hsa-miR-4521,
hsa-miR-4524a-5p, hsa-miR-4524b-5p, hsa-miR-4528, hsa-miR-4529-5p, hsa-miR-4530, hsa-miR-4531, hsa-miR-4533, hsa-miR-454-3p, hsa-miR-454-5p, hsa-miR-455-3p, hsa-miR-455-5p, hsa-miR-4632-5p, hsa-miR-4635, hsa-miR-4638-5p, hsa-miR-4639-3p, hsa-miR-4640-3p, hsa-miR-4643, hsa-miR-4645-5p, hsa-miR-4646-5p, hsa-miR-4648, hsa-miR-4649-3p, hsa-miR-4652-3p, hsa-miR-4657, hsa-miR-4659a-3p, hsa-miR-4659b-3p,
hsa-miR-4667-3p, hsa-miR-4668-3p, hsa-miR-4668-5p, hsa-miR-4671-3p, hsa-miR-4673, hsa-miR-4675, hsa-miR-4676-3p, hsa-miR-4680-5p, hsa-miR-4684-5p, hsa-miR-4685-3p, hsa-miR-4685-5p, hsa-miR-4686, hsa-miR-4687-3p, hsa-miR-4688, hsa-miR-4689, hsa-miR-4691-3p, hsa-miR-4691-5p, hsa-miR-4692, hsa-miR-4693-3p, hsa-miR-4693-5p, hsa-miR-4695-3p, hsa-miR-4697-5p, hsa-miR-4699-5p, hsa-miR-4701-3p, hsa-miR-4701-5p,
hsa-miR-4703-3p, hsa-miR-4706, hsa-miR-4708-5p, hsa-miR-4710, hsa-miR-4713-3p, hsa-miR-4716-5p, hsa-miR-4722-3p, hsa-miR-4722-5p, hsa-miR-4723-3p, hsa-miR-4725-3p, hsa-miR-4725-5p, hsa-miR-4726-3p, hsa-miR-4728-5p, hsa-miR-4731-5p, hsa-miR-4732-5p, hsa-miR-4733-3p, hsa-miR-4739, hsa-miR-4741, hsa-miR-4742-3p, hsa-miR-4742-5p, hsa-miR-4743-3p, hsa-miR-4745-5p, hsa-miR-4747-3p, hsa-miR-4747-5p, hsa-miR-4749-5p,
hsa-miR-4753-3p, hsa-miR-4755-3p, hsa-miR-4755-5p, hsa-miR-4756-5p, hsa-miR-4761-3p, hsa-miR-4762-3p, hsa-miR-4765, hsa-miR-4768-3p, hsa-miR-4768-5p, hsa-miR-4770, hsa-miR-4772-3p, hsa-miR-4777-3p, hsa-miR-4778-3p, hsa-miR-4781-3p, hsa-miR-4782-3p, hsa-miR-4783-5p, hsa-miR-4784, hsa-miR-4786-5p, hsa-miR-4789-3p, hsa-miR-4789-5p, hsa-miR-4790-3p, hsa-miR-4791, hsa-miR-4795-5p, hsa-miR-4796-3p, hsa-miR-4797-5p,
hsa-miR-4802-3p, hsa-miR-483-3p, hsa-miR-483-5p, hsa-miR-484, hsa-miR-485-5p, hsa-miR-487a-3p, hsa-miR-488-3p, hsa-miR-488-5p, hsa-miR-490-5p, hsa-miR-494-3p, hsa-miR-495-3p, hsa-miR-496, hsa-miR-497-5p, hsa-miR-498-5p, hsa-miR-499a-3p, hsa-miR-499b-3p, hsa-miR-5000-5p, hsa-miR-5001-5p, hsa-miR-5003-5p, hsa-miR-5004-3p, hsa-miR-5006-3p, hsa-miR-500b-3p, hsa-miR-501-3p, hsa-miR-501-5p, hsa-miR-5011-5p,
hsa-miR-502-3p, hsa-miR-504-3p, hsa-miR-505-3p, hsa-miR-506-3p, hsa-miR-508-3p, hsa-miR-5087, hsa-miR-5089-5p, hsa-miR-5090, hsa-miR-5091, hsa-miR-5092, hsa-miR-510-3p, hsa-miR-510-5p, hsa-miR-511-3p, hsa-miR-512-3p, hsa-miR-513a-5p, hsa-miR-513b-5p, hsa-miR-514a-3p, hsa-miR-514a-5p, hsa-miR-514b-3p, hsa-miR-515-3p, hsa-miR-515-5p, hsa-miR-5190, hsa-miR-5192, hsa-miR-5193, hsa-miR-5194,
hsa-miR-5196-5p, hsa-miR-519a-3p, hsa-miR-519b-3p, hsa-miR-519c-3p, hsa-miR-519d-3p, hsa-miR-519e-3p, hsa-miR-519e-5p, hsa-miR-520a-3p, hsa-miR-520b-3p, hsa-miR-520c-3p, hsa-miR-520d-3p, hsa-miR-520e-3p, hsa-miR-520g-3p, hsa-miR-520h, hsa-miR-526b-3p, hsa-miR-541-3p, hsa-miR-542-3p, hsa-miR-543, hsa-miR-544b, hsa-miR-548ae-3p, hsa-miR-548ag, hsa-miR-548ah-3p, hsa-miR-548ah-5p, hsa-miR-548ai, hsa-miR-548aj-3p,
hsa-miR-548aj-5p, hsa-miR-548am-3p, hsa-miR-548aq-3p, hsa-miR-548as-3p, hsa-miR-548av-3p, hsa-miR-548aw, hsa-miR-548az-5p, hsa-miR-548ba, hsa-miR-548c-3p, hsa-miR-548f-5p, hsa-miR-548g-3p, hsa-miR-548g-5p, hsa-miR-548j-3p, hsa-miR-548l, hsa-miR-548m, hsa-miR-548n, hsa-miR-548s, hsa-miR-548t-5p, hsa-miR-548u, hsa-miR-548x-3p, hsa-miR-548x-5p, hsa-miR-550a-3p, hsa-miR-550b-3p, hsa-miR-551b-5p, hsa-miR-552-3p,
hsa-miR-556-5p, hsa-miR-5571-5p, hsa-miR-5580-3p, hsa-miR-5581-5p, hsa-miR-5584-5p, hsa-miR-5585-3p, hsa-miR-5586-3p, hsa-miR-5588-3p, hsa-miR-5589-5p, hsa-miR-5590-3p, hsa-miR-561-3p, hsa-miR-564, hsa-miR-567, hsa-miR-568, hsa-miR-5680, hsa-miR-5681a, hsa-miR-5683, hsa-miR-5688, hsa-miR-5690, hsa-miR-5692a, hsa-miR-5693, hsa-miR-5697, hsa-miR-5698, hsa-miR-5699-3p, hsa-miR-570-3p,
hsa-miR-570-5p, hsa-miR-5703, hsa-miR-573, hsa-miR-5739, hsa-miR-574-5p, hsa-miR-576-3p, hsa-miR-578, hsa-miR-5787, hsa-miR-580-3p, hsa-miR-580-5p, hsa-miR-582-5p, hsa-miR-583, hsa-miR-584-3p, hsa-miR-584-5p, hsa-miR-585-3p, hsa-miR-588, hsa-miR-590-5p, hsa-miR-595, hsa-miR-603, hsa-miR-605-5p, hsa-miR-606, hsa-miR-6072, hsa-miR-6077, hsa-miR-6079, hsa-miR-6081,
hsa-miR-6083, hsa-miR-6085, hsa-miR-6086, hsa-miR-6088, hsa-miR-610, hsa-miR-6124, hsa-miR-6127, hsa-miR-6129, hsa-miR-6130, hsa-miR-6131, hsa-miR-6132, hsa-miR-6133, hsa-miR-6134, hsa-miR-615-3p, hsa-miR-6165, hsa-miR-619-5p, hsa-miR-623, hsa-miR-625-5p, hsa-miR-627-3p, hsa-miR-628-3p, hsa-miR-628-5p, hsa-miR-630, hsa-miR-633, hsa-miR-638, hsa-miR-640,
hsa-miR-641, hsa-miR-642a-5p, hsa-miR-646, hsa-miR-647, hsa-miR-6499-3p, hsa-miR-6499-5p, hsa-miR-6504-3p, hsa-miR-6505-5p, hsa-miR-6506-5p, hsa-miR-6509-3p, hsa-miR-651-3p, hsa-miR-6510-5p, hsa-miR-6511a-5p, hsa-miR-6512-3p, hsa-miR-6513-3p, hsa-miR-6513-5p, hsa-miR-6514-3p, hsa-miR-6515-5p, hsa-miR-6516-3p, hsa-miR-653-5p, hsa-miR-654-5p, hsa-miR-655-3p, hsa-miR-655-5p, hsa-miR-656-3p, hsa-miR-658,
hsa-miR-660-3p, hsa-miR-661, hsa-miR-665, hsa-miR-668-3p, hsa-miR-670-3p, hsa-miR-671-5p, hsa-miR-6715b-5p, hsa-miR-6720-5p, hsa-miR-6722-3p, hsa-miR-6727-3p, hsa-miR-6730-3p, hsa-miR-6730-5p, hsa-miR-6732-5p, hsa-miR-6733-5p, hsa-miR-6734-3p, hsa-miR-6734-5p, hsa-miR-6735-5p, hsa-miR-6736-3p, hsa-miR-6736-5p, hsa-miR-6738-5p, hsa-miR-6739-5p, hsa-miR-6740-5p, hsa-miR-6741-3p, hsa-miR-6742-3p, hsa-miR-6743-5p,
hsa-miR-6746-5p, hsa-miR-6747-3p, hsa-miR-6749-3p, hsa-miR-675-5p, hsa-miR-6750-5p, hsa-miR-6752-3p, hsa-miR-6753-3p, hsa-miR-6753-5p, hsa-miR-6754-3p, hsa-miR-6756-3p, hsa-miR-6758-3p, hsa-miR-6758-5p, hsa-miR-6759-3p, hsa-miR-6760-3p, hsa-miR-6763-5p, hsa-miR-6764-5p, hsa-miR-6766-3p, hsa-miR-6768-5p, hsa-miR-6769b-3p, hsa-miR-6770-5p, hsa-miR-6771-3p, hsa-miR-6771-5p, hsa-miR-6773-3p, hsa-miR-6774-5p, hsa-miR-6775-5p,
hsa-miR-6776-5p, hsa-miR-6777-3p, hsa-miR-6778-3p, hsa-miR-6779-5p, hsa-miR-6780a-5p, hsa-miR-6780b-5p, hsa-miR-6783-3p, hsa-miR-6784-5p, hsa-miR-6785-3p, hsa-miR-6785-5p, hsa-miR-6786-3p, hsa-miR-6786-5p, hsa-miR-6787-3p, hsa-miR-6788-5p, hsa-miR-6789-3p, hsa-miR-6790-3p, hsa-miR-6791-3p, hsa-miR-6792-3p, hsa-miR-6795-5p, hsa-miR-6796-3p, hsa-miR-6797-5p, hsa-miR-6799-5p, hsa-miR-6800-3p, hsa-miR-6802-3p, hsa-miR-6803-3p,
hsa-miR-6805-5p, hsa-miR-6806-3p, hsa-miR-6806-5p, hsa-miR-6807-5p, hsa-miR-6808-3p, hsa-miR-6808-5p, hsa-miR-6809-5p, hsa-miR-6810-5p, hsa-miR-6811-3p, hsa-miR-6813-5p, hsa-miR-6816-3p, hsa-miR-6816-5p, hsa-miR-6817-3p, hsa-miR-6818-5p, hsa-miR-6821-3p, hsa-miR-6822-5p, hsa-miR-6823-5p, hsa-miR-6825-5p, hsa-miR-6827-3p, hsa-miR-6828-5p, hsa-miR-6829-3p, hsa-miR-6831-5p, hsa-miR-6832-3p, hsa-miR-6832-5p, hsa-miR-6833-3p,
hsa-miR-6833-5p, hsa-miR-6836-5p, hsa-miR-6837-5p, hsa-miR-6838-5p, hsa-miR-6839-3p, hsa-miR-6840-3p, hsa-miR-6842-3p, hsa-miR-6843-3p, hsa-miR-6844, hsa-miR-6845-3p, hsa-miR-6846-3p, hsa-miR-6847-3p, hsa-miR-6847-5p, hsa-miR-6848-3p, hsa-miR-6849-3p, hsa-miR-6849-5p, hsa-miR-6851-5p, hsa-miR-6852-5p, hsa-miR-6853-5p, hsa-miR-6855-5p, hsa-miR-6856-5p, hsa-miR-6857-5p, hsa-miR-6858-5p, hsa-miR-6859-3p, hsa-miR-6862-5p,
hsa-miR-6867-3p, hsa-miR-6867-5p, hsa-miR-6869-5p, hsa-miR-6871-5p, hsa-miR-6872-3p, hsa-miR-6873-3p, hsa-miR-6875-3p, hsa-miR-6879-5p, hsa-miR-6880-3p, hsa-miR-6880-5p, hsa-miR-6883-3p, hsa-miR-6883-5p, hsa-miR-6884-3p, hsa-miR-6884-5p, hsa-miR-6885-5p, hsa-miR-6886-3p, hsa-miR-6887-3p, hsa-miR-6887-5p, hsa-miR-6888-5p, hsa-miR-6890-3p, hsa-miR-6891-3p, hsa-miR-6891-5p, hsa-miR-6892-3p, hsa-miR-6893-5p, hsa-miR-6894-5p,
hsa-miR-6895-5p, hsa-miR-7-5p, hsa-miR-708-5p, hsa-miR-7106-3p, hsa-miR-7106-5p, hsa-miR-7107-3p, hsa-miR-7107-5p, hsa-miR-7108-3p, hsa-miR-7109-5p, hsa-miR-7110-3p, hsa-miR-7111-3p, hsa-miR-7113-3p, hsa-miR-7151-3p, hsa-miR-7152-5p, hsa-miR-7155-5p, hsa-miR-7157-5p, hsa-miR-7158-3p, hsa-miR-7158-5p, hsa-miR-7159-5p, hsa-miR-7160-5p, hsa-miR-7161-5p, hsa-miR-7162-3p, hsa-miR-744-3p, hsa-miR-744-5p, hsa-miR-759,
hsa-miR-761, hsa-miR-762, hsa-miR-764, hsa-miR-765, hsa-miR-766-3p, hsa-miR-766-5p, hsa-miR-767-5p, hsa-miR-769-3p, hsa-miR-769-5p, hsa-miR-7843-5p, hsa-miR-7846-3p, hsa-miR-7847-3p, hsa-miR-7849-3p, hsa-miR-7850-5p, hsa-miR-7854-3p, hsa-miR-7973, hsa-miR-7974, hsa-miR-7977, hsa-miR-8052, hsa-miR-8055, hsa-miR-8062, hsa-miR-8064, hsa-miR-8065, hsa-miR-8066, hsa-miR-8070,
hsa-miR-8071, hsa-miR-8072, hsa-miR-8076, hsa-miR-8080, hsa-miR-8087, hsa-miR-8485, hsa-miR-873-5p, hsa-miR-876-5p, hsa-miR-877-3p, hsa-miR-885-3p, hsa-miR-887-5p, hsa-miR-888-3p, hsa-miR-892c-3p, hsa-miR-9-3p, hsa-miR-9-5p, hsa-miR-92a-2-5p, hsa-miR-92a-3p, hsa-miR-92b-3p, hsa-miR-93-3p, hsa-miR-93-5p, hsa-miR-938, hsa-miR-939-3p, hsa-miR-939-5p, hsa-miR-940, hsa-miR-95-5p,
hsa-miR-9500, hsa-miR-96-5p, hsa-miR-98-5p
